miR-874-3p
Homo sapiens, TargetScan Human 7.2

Method: predicted from conserved seed matches in 3' UTRs; 8mer sites are usually the strongest, then 7mer-m8 and 7mer-A1

Predicted targets whose best site is 7mer-a1 (36):
AC104841.2, AGO3, ATP2C1, BCL2L13, BEND6, BRMS1L, CHD7, CLCN6, CLSTN2, DCPS, EEF2K, FKBP5, GGCX, GREB1, HNRNPA3, KMT2D, KPNA4, LIPH, MMP19, MTDH, MYO9A, PHF21A, PODNL1, PTCHD1, RAP2B,
RBFOX3, SEPHS1, SIK2, SLC11A1, SLC37A2, STX7, SUMO2, TOMM20, TUB, USP31, YY1

Predicted targets whose best site is 7mer-m8 (190):
PCDHA3, MYRF, LRP3, FAM53C, TACC1, GRAMD1B, SYPL2, FLJ27365, KCNC3, PPP1R1B, RASL10B, SETD7, HIPK2, SAMD12, PCDHA12, MED11, PCDHA2, BMP2, PPP6R2, ZNRF1, MRRF, SNX33, HAPLN1, DOCK3, ARL4C,
HMGCS1, MARCHF9, NUFIP2, PRR12, PIP4P1, SMC1A, RUNX1T1, PKP3, ASB2, ATXN1, LMTK2, KHNYN, ATG16L1, PLEKHB2, THRB, BCKDK, CBX7, ETV5, MOB1B, PCDHA6, PCDHA10, GDPD5, NUP58, CDH11, KLK15,
EXOC7, SNX27, GNG2, WT1, LSM14B, FMR1, TAOK1, RASGEF1A, SMUG1, RNFT2, AMER1, LSM12, ZDHHC3, CPEB4, USP46, SATB2, LEP, SSH3, C10orf113, CYFIP2, DYNLL1, PCDHAC2, LMO4, TMEM127, SHFL,
PCDHA4, ELAVL3, TAL1, ESR1, SLC31A1, PCYT1B, PROX2, ARID5B, SLC13A5, ZNF618, TP53INP2, PBX1, NECAB3, FBXO28, CPLX2, BACE1, CFAP263, CDCA7L, AC010327.2, PPP4R3A, MAP4K2, FMNL3, MCAM, DSCAML1, BEAN1,
MED12L, PCDHA7, STRN, AGO1, LDB1, AFF3, BEND4, ITPRIP, RAD54L2, DYRK2, PCDHA5, SRRM4, MBD1, WNT8B, CCDC9, HDAC1, IMPACT, CORO1C, DHDDS, SNTB2, TCF23, DENND2B, HIP1, PCDHA8, TIMM17B,
PPM1N, PCDHA1, PTGFRN, CD248, PCDH1, PCDHA13, NUDT13, CRCP, CCDC184, PACRGL, HOMER2, IST1, RGP1, EPC1, GDF11, PCDHAC1, PAK3, C17orf107, DCUN1D3, GLIS2, BCKDHB, PAX6, EIF4EBP1, EXTL3, TNNI1,
CDK16, SLC25A11, RNF121, PCDHA11, LIG3, SMG5, RASAL2, ZCCHC14, PSD, LMX1A, EDEM1, IDH3G, AJAP1, PRRX1, ZBTB7A, RLIM, HEPN1, FZD5, RNF43, MICAL2, XIAP, RGS9BP, KCNH3, SOX12, GPC6,
PCDHA9, CHP1, CYB561D1, KCNQ1, CHKB, ATXN7L3, RNF44, SNX24, STOML1, IL2RB, FGF1, PHKG2, ST3GAL1, MTMR3, TMEM115

Predicted targets whose best site is 8mer (98):
ATG9B SLC46A1 EEF1AKMT3 PPP1CA FICD RGS4 MBLAC2 THRA UNK PSD3 POU2F2 RHOBTB1 DCX SMG1 LHPP NRCAM SIX5 RASSF5 SLC22A9 ASB6 TMF1 KDM4A USP43 CACNA1E PAAF1
POLDIP2 DENND5B PANK1 MOG VKORC1 PAX3 THAP2 FRMPD4 ZC3HAV1L ACTMAP BCL7A COL9A2 POU3F2 ZDHHC16 VAV3 TFAP2B PARP14 MSRB3 EGR3 PPP5C SUPT7L FBXO33 FADS1 PPM1A TENM1
DCTN2 SLC30A8 HEG1 FARP1 VPS18 USP8 PIGG SEC22A PTPN12 MXI1 OSTM1 NEK8 BMF IGFBPL1 ZBTB6 SGSM2 AQP3 TRAPPC14 BCAS3 UPF3B EDA2R NR2C2 SLC12A5 RAB13 ATF3
HSD17B8 BCLAF3 CNKSR2 BDH1 HIF1AN CDK8 SYT15 GLDC PHLDA3 TRIM9 POLD4 SORCS1 LUZP1 GRIP1 ESRRA DCAF10 CNTNAP2 TIMM22 MINDY1 ADAM19 MEGF8 CACNB2 HTR2C
